phosphate ion transport
Candida parapsilosis CDC317, Gene Ontology annotations

The directed movement of phosphate ions into, out of or within a cell, or between cells, by means of some agent such as a transporter or pore.

Identifier: GO:0006817
Parent terms: is a inorganic anion transport
Child terms with annotated genes: phosphate ion transmembrane transport (2)
Aspect: biological process
Evidence codes: IEA electronic annotation

Genes annotated directly (1):
- CPAR2_208190 (uncharacterized protein): acts upstream of or within, IEA

Further genes annotated to more specific terms (2):
CPAR2_406100 MIR1
